Gene list: abnormality of the abdomen
Species: Homo sapiens
Database: Harmonizome dataset GWASdb SNP-Phenotype Associations
Description: Abnormality of the abdomen ('belly'), that is, the part of the body between the pelvis and the thorax. (Human Phenotype Ontology, HP_0001438)
Link: http://jjwanglab.org/gwasdb/gwasdb2/gwasdb2/go_trait/HP:0001438
Set type: phenotype
Association: gene-phenotype associations by manual GWAS curation
Measurement: genetic association by data aggregation from genome-wide association and other genetic association studies

Genes (1636):
HLA-DQA1, LPP, BLTP1, SH2B3, ATXN2, PTPRK, ZMIZ1, PUS10, ETS1, TAGAP, TRAF1, REL, PTPN2, MMEL1, ANKRD55, IL2RA, CCR6, CD247, TNPO3, YDJC, BACH2, STAT4, SPRED2, IRF4, ICOSLG,
CD40, UBASH3A, ICOS, PLEK, ARHGAP31, CTLA4, KIF5A, UBE2L3, ELMO1, INAVA, TMEM187, MACIR, FAM107A, ZFP36L1, NFIA, FRMD4B, GLB1, DDX6, PPP1R12B, MYNN, PLEKHA1, IFI16, WNT3, IL23R, TPTE,
CD28, PFKFB3, TG, ALPK2, RUNX3, MTTP, KLK2, PPP2R3C, HYDIN, STK32B, TGFBR3, SPECC1, CNTN4, PRKCZ, NOD2, NTM, HLA-DPB1, APOE, LINC00466, NUP98, SORCS1, GFRA1, LOC284395, RBFOX3, PTCHD4,
ABTB2, SLC6A13, HLA-DPA1, MTCH1, ITPK1, RYR3, POU2F1, MLLT3, LINGO2, RGS1, FOXD3, MAML3, ARHGAP44, GGT1, BCRP2, TSPAN18, LTF, WWOX, TIPRL, FERMT1, BTN3A2, DPP10, DNAH8, IKBKE, PGM1,
ATP6V1E1, MOB3B, BCL2, THEMIS, KIFAP3, KCNK10, PCDH11Y, UNC5C, SNED1, ADGRL2, MACROD2, VPS13A, BORCS5, AGPAT2, POLN, LCT, SMARCA2, OPHN1, MYO5A, ALG9, VAV3, ZNF496, PPP3CA, SHISAL1, CPM,
FFAR4, NCR2, WT1, NELL1, PDE8A, ERGIC1, SHISA9, ABCC8, FAM24A, MICAL3, WSCD1, LAMA2, DNAH12, HPSE2, KANK4, LIN7A, SLC35D1, VIM, SEMA5A, UROC1, CACNA1A, PKN2, CARD11, NTNG1, L3MBTL4,
PPARA, ATXN1, BMPR1B, CBLB, ADARB2, TGFB2, DHRS3, UBE2Q2P1, PIEZO2, PVR, PKD1L2, BID, RGS10, BTN2A1, TGM3, GRIK4, PRR5L, KIAA1217, LOC100506274, E2F3, OR51E2, ADI1, SOX2-OT, PDPN, VWC2L,
CAPN14, METTL18, CAGE1, DNAH14, PRUNE2, FAM135B, GALNTL6, DOK6, TAF7L, ADRA1B, TFIP11, DGKG, KIAA0319, NUAK1, SRRD, NRXN3, MAGED1, IGSF23, MIER1, HTR2C, ACKR1, SIL1, HBB, SYT1, SLC16A1,
MIR99AHG, PRDM10, NRROS, COX20, ADAD1, PRAM1, USH2A, DCN, RNF213, ATP2B3, ARMC9, PKIB, PNPLA3, HLA-DQB2, CARD9, CCHCR1, IL33R, MST1, ABO, ALDH2, ITPA, CARINH, TNFSF15, ATG16L1, FCGR2A,
PLCE1, OR51F1, ADH1B, HPR, OR51B5, HLA-DQB1, IL18RAP, TSBP1, PSCA, HNF1A, GCKR, GPLD1, TCF19, EHMT2, DENND1B, HCP5, IL18R1, EXOC3L4, ATP2B4, GPR35, RYR2, TOMM40, ZGPAT, SLC9A4, ZNF300,
HECTD4, STAT3, LPA, SAMM50, KIF1B, CDH13, DCLK1, LOC157273, BTNL2, C2, CHST11, SMAD3, MICA, LUC7L, THADA, PRKN, CDKAL1, BCO2, JMJD1C, SLC2A9, GPR65, SLC22A12, NRXN2, LDLR, MAML2,
FUT2, HLA-DQA2, CHEK2, IL10, TTL, IFNL3, SNX20, CCND3, PRKAA1, MTHFD1L, BRAP, IL18, SMAD7, TEX12, HLA-B, PDE4D, GRID1, ZNF827, NR5A2, TAP2, ADAMTS13, DEPDC5, LACC1, IL38, PLXNA4,
ASTN2, APEH, LRP1B, POMGNT2, TMPRSS6, UGT1A10, PSORS1C1, DDRGK1, ZNF804A, TP63, PARVB, DLGAP1, DNAH11, NKX2-3, DSCAM, ADH7, GP1BA, PARK7, JAZF1, RORA, SLC39A11, GABRG3, SBF2, FRMD6, ERAP2,
DDR1, COL18A1, COL13A1, NCAN, ABCG8, SLC9A2, MORC4, FRMD4A, SEMA6A, SLC14A2, MIR3135B, ST6GAL1, GRIK1, SBNO2, RUNX1, OTUD3, IL27, OPCML, DDC, ANKS1B, NR1I2, CACNA2D1, THPO, G6PD, ACAD10,
SFTA2, SDK1, MAST2, SLC24A3, DIS3L2, ANKRD44, TNFSF8, PLCL1, HEATR3, BSN, CNNM1, LSP1, NOTCH4, SLC52A3, PLEKHA6, TCF4, CELF2, DAP, IL1R1, FAM53B, HCG18, SLC9A9, SLC44A4, NAB1, CNTN5,
RTEL1, SCUBE1, CIAPIN1, CNTNAP2, HLA-DRA, STON2, IL12RB2, TLR1, CSMD1, AGPAT1, MEIS1, MTMR10, PTPRT, CDC37, NALF1, HNMT, ESRRG, PVT1, POLR2C, ERC2, TSHZ2, STAC, EGFR, RET, COL4A1,
CLN3, CCNY, DPP4, HNRNPUL1, PRKCB, IL36R, RNF5, GPM6A, OR13D1, IL7R, RPS6KA2, SRD5A2, LRRTM4, LOC648987, ZNF329, HIVEP3, CLDN2, LOC400927, LINC01587, GNA12, TMEM132D, LINC01549, ELOVL6, CSGALNACT2, ARL15,
LY6G5B, KSR1, SP140, PRKCE, DPY30, ZNF831, RASGEF1A, APP, DEPTOR, NRG1, BARX1, IFNGR2, LRFN2, BAG6, COL19A1, SPAST, GRIN2A, CRTC1, LOC643339, PRRC2A, RORC, NELFE, TUBD1, CRP, ADCY3,
IKZF3, RBMS3, HFE, LAMC1, SEL1L3, GPANK1, TSPAN14, TNXB, SEMA5B, FAM114A1, NLRC4, PLOD3, PLCB1, SLC30A6, FEN1, LY6G6F, GTF2H4, WHRN, FLJ31356, SHROOM3, AMT, TLR10, EYS, XBP1, KIF16B,
ATXN2L, HDAC7, LIPC, LY6G6C, FGF12, CHRM2, HS6ST3, ITGA1, KCNB1, SLC22A3, PCDH15, TANC1, GPR183, CADM2, RCL1, SGCZ, PSMD3, HORMAD2, KCNJ3, GALNT13, BCAT1, NDFIP1, MYPN, ADH4, LOC285626,
ROBO1, OR10J1, FCRL6, ANK2, ATP8B1, SKIC2, TFCP2L1, OCA2, SUGCT, CR1, CADM3, ARHGAP15, HLA-DPB2, ABCG2, TRAF3IP2-AS1, PTPRD, PTPDC1, OSBPL1A, MUC1, NPAS3, UST, AGBL4, BACH1, SCAMP3, SPIB,
GLIS3, CHD9, CCDC162P, JARID2, EPHA5, LRP2, TECRL, KAZN, ADH1C, KIF13B, NRG3, FDFT1, ALPL, TLR6, GPSM3, POU2AF3, NXPH1, SCN3A, CRACR2A, MAN2B2, LINC01621, ACER2, INTS11, EHBP1L1, CD6,
CEP43, TYK2, DCC, APBB1IP, CT83, RPL3, CREBRF, CTIF, GSDMB, MLPH, BANK1, PCSK7, DGKH, HLA-C, POU2AF2, ATG16L2, KANK1, CLEC16A, LY6K, FCER1A, MARCHF8, SLC38A8, NFKB1, CACNA2D3, TLCD4-RWDD3,
PNKD, FARP1, TMEM163, SH2D4B, CUBN, MCC, GUSBP11, PEBP4, TRAFD1, CCDC63, RELN, RNASET2, ZHX2, CETP, LCP1, MYO1B, TNC, ST6GAL2, ST6GALNAC3, ST8SIA1, TMEM258, RAD51B, SMG6, CALCR, MOG,
BAZ2B, MALRD1, YIPF1, SLC22A17, TIMMDC1, SLC51A, SCTR, MSRA, KIR2DS4, CLPB, ERAP1, SPON1, LDLRAD4, MAP3K8, RIT1, SLC2A2, ZFAND4, MCTP1, SMAD6, SLC46A3, CRTC3, C6orf15, TRAPPC9, PPFIBP1, TAFA5,
KLHL32, PTPRJ, CPS1, KIRREL3, EFCAB11, BNIP1, PRKAG2, DACH1, LOC643542, TEX41, MAGI2, APOA1, PPP5C, C12orf43, RPS6KA4, LAMA5, DMD, TMEM39A, CIITA, APOC1, POLR1HASP, TNFRSF13B, GNG4, FRMD5, RBFOX1,
ITPR2, THRB, SUPT3H, MAP2, MDGA2, DAB2, ARFGEF1, SHLD1, GALNT1, RSPO3, AIG1, SPMIP2, POLD3, MAGI1, CA10, AKAP6, WDR70, LPIN2, CSMD2, LOC100506272, MECOM, TM9SF4, DLG5, TIMM23, ABCA1,
PCBP3, LPXN, C10orf55, ABHD12, KHDRBS2, PES1, KIF21B, SYK, LGR4, HDAC9, ANKFN1, TPK1, PCDH9, ADAMTSL3, ERBB4, DNMT3A, PXDNL, ZNF385D, CYP2C8, CCDC38, IL1R2, EFHD1, ITLN1, CD276, MERTK,
KLRC4, DNMT3B, NTRK2, DIP2B, POU5F1, SIK3, KCNJ4, SORCS3, USP45, PAX2, NR3C2, HMGCR, NANP, SLX9, LHPP, ALPK3, GRIN2B, AOX2P, DEUP1, SDHAF3, CADM1, DOCK7, PTGIR, TNFRSF1A, ST3GAL4,
ABCB11, ZBTB20, HECW1, PLCG2, GRM8, MEMO1, SOX5, LINC00540, ARMC8, HBA1, DENND4A, MLXIPL, MLIP, FADS2, TMEM79, SEZ6L, SRD5A3, EIF3E, C6orf89, ASS1, FBLN1, TFEC, NGEF, LDB2, PSORS1C2,
TAP1, NPSR1, TBC1D22A, ASIC2, KCNQ2, MACROD1, LIMCH1, GBA3, DOP1A, PRR16, CASC15, CPEB4, CSNK1A1, RHPN2, DPYSL2, IL2RB, SCHIP1, AKNAD1, SERPINB11, HS3ST4, GARIN1B, LOC339862, UMODL1, ABCC11, MYO10,
ZSCAN16, SYN3, ATXN10, CAND1, SCN5A, SASH1, SMOC1, SLC22A23, ZNF365, PER3, CEPT1, MIER2, USP13, COL25A1, PRG2, CCDC28A, SHISA6, RCSD1, LOC729950, RHOBTB1, ANKRD40CL, ASZ1, HSP90AA6P, AJAP1, IPMK,
ELF1, LOC728755, LUZP2, MAD1L1, UBE2W, ASPA, IQCJ, THSD7A, MTMR3, CRYL1, TEX9, ZNF212, PDGFC, SLC45A1, LOC100132891, SCAPER, LINC00511, ZNF282, POLR2B, SYVN1, CGNL1, C4orf50, TRIOBP, USP48, DRC1,
CNGB1, FLRT3, CER1, DIAPH3, ARHGAP42, TCTN2, WHR1, ROR2, SH2D3C, SLC7A8, FAN1, BANF2, TTPAL, ADAMTSL4, EFNA1, KLRC1, NUSAP1, MCF2L, DZANK1, ESR1, IGF1R, NCLN, PALLD, RAB31, RNF7,
CD48, MAP3K7, ARID5B, TJP2, LAMC2, C7orf33, TIAM1, MYO5C, TMEM132B, FLJ45831, HOPX, INPP4B, PRKDC, THTPA, MIR31HG, GALNT14, PIK3R5, LINC00536, LOC100506207, NALCN, ZSCAN23, LRRC2, KCNJ6, ENPEP, ELAVL2,
CFTR, MKLN1, KCNQ1, FUT8, PRKCA, TPRG1, TLCD4, NCAM1, MYOM3, COL4A3, SLC15A2, IQGAP1, CCDC174, TMEM165, NKAIN3, LYN, ITGB2, CFAP61, SAMD3, FAM111B, PDZRN3, HELQ, MICOS10-NBL1, DAB1, DCAF4,
FAM163A, CLIC5, NUP160, SPTBN1, LRP5L, KMO, CSPP1, SLC8A1, PADI3, PARD3B, CFAP299, SLIT1, CD38, FGF6, SGCD, ENTREP2, PELP1, SFMBT1, SNAP25, DUSP16, IRAK3, CDH1, ABCC5, LINC00578, SGK1,
SNCA, SEMA3E, TOX, SRGAP1, CLOCK, TRMT9B, MLN, FHIT, GNA14, NOC3L, PRDM16, HLA-F-AS1, AK8, CDH4, STK26, WWTR1, EPHB2, WDR72, NKD1, PLCL2, SLAIN2, NAA25, RGS14, PPARG, CDK6,
SLC26A9, MED1, ERC1, HSD17B8, GLI2, PDCL2, TASOR, ZFP90, SKAP2, IL17F, XPO7, TERT, RPS11, CAVIN1, CYLD, CHD2, MICB, DAG1, PRICKLE1, COL17A1, TYMP, APAF1, IL17REL, SLC39A6, PLD5,
IKBIP, JAK2, HIVEP1, GPC6, ADCY2, SLCO1B1, ABCA8, C1orf21, ZFYVE1, CCND2, SLC2A5, UBASH3B, ITPR3, STX12, FBXL13, CC2D2A, ATXN7L1, TCF3, ANKS1A, CCR2, DLC1, CACHD1, GLT8D2, PTPRG, TMC1,
CDK12, CRB1, TCTA, GREM1, SURF4, MTAP, OSTM1, NRAD1, PITPNC1, RING1, TFR2, ABHD1, FRMD7, CDH17, NBEA, RPS6KA1, C1orf141, OSBPL3, MTMR6, FKBP1A, MUCL3, KRT1, SLC22A4, NDP, FBXL20,
SLC17A8, SREBF2, NOTCH1, TFDP1, BAZ1B, BICD1, CYP4F8, RGS7, FRMPD4, LYRM4, BCAS1, PAX3, RHOA, CLPTM1L, HMCN1, FCHSD2, ALDH1A2, TBX3, CSMD3, NICN1, HPCAL1, GLI3, GUCY1A1, MMP26, MANBA,
IL26, ITGA4, BCAS3, TSPAN11, ZFAND5, LOC100288181, SGF29, ERG, STAMBPL1, LOC729296, FAM167A, KCNB2, LMX1A, CD244, DDX39B, LY6D, STARD13, ADGRD1, COMMD10, PSORS1C3, LY86-AS1, SIRT4, AMPH, SLC47A1, TBL2,
NOS1, TRPC4, GALP, GAS7, HSPA12A, GOT1, MTX1, GRK5, EFCAB14, NCAPH2, DAPK1, DRGX, PRB2, ARG1, CCDC88B, TRIM46, SULT1A1, PTPRM, EPO, MMP25, USP4, ATF1, PAK6, DBNL, POSTN,
PTPRU, USP18, LTA, DOCK9, JAZF1-AS1, LBH, TMEM117, STAT6, DELEC1, ZNF804B, ADAMTS9, SOX6, SLC12A2, AHCYL2, AXDND1, TACC2, ACOT9, LRRC69, VPS26B, RNF175, MAMDC2, TRIM26, NFKBIL1, DRAM1, BSPRY,
BORCS7, LOC285484, EBF3, SPNS1, APOLD1, BBX, TPH2, DCBLD1, CCDC102B, ITGA9, LOC646762, BSN-DT, HLA-DOB, ADH1A, THOC5, HNRNPK, FGF10, CLYBL, ALG10B, TRPM3, PPAT, DNAI4, SNX29, GNPTAB, CDC42SE2,
OFCC1, IL1RAP, SLC10A7, WDR27, CAMK2G, NHS, RGS5, MCTP2, COL5A3, RNF149, GJA3, SYNJ2, SPARCL1, THSD7B, EFHC2, LDLRAD3, IL3, FA2H, MYH16, CHD6, FOXP1, CLASP2, EXOC1, ABLIM1, CARD8,
ZC3H12D, SATB2, RPRD2, ARHGEF10L, ATP2C2, GALNT17, LINC00303, LMF1, TMEM108, ATP6V1G2, VARS2, DOCK2, UNC5D, TAF3, RAPGEF5, ABHD6, ECPAS, EXT1, PTPRR, MAPT, ATP6V1G2-DDX39B, ERICH5, AGBL1, MYO1D, CAMK1D,
TAB1, MSH5, TMEM47, MYLK, RAPGEF6, UBE2V1, CCDC180, ADAM28, IQCB1, ACSL6, RUFY4, BCAR1, ZKSCAN1, SMTN, OSMR, LAMB1, ZDHHC23, AK9, KIAA0825, SLC44A5, ETNK2, SNTB1, SGPP2, SMARCAD1, DSG1,
DNASE2B, COLEC12, COL5A1, CELSR1, NAV2, GNAI2, PBX2, SLC8A3, CILK1, GPR37, ADGRF5, HLA-F, ARNT2, HSF2, ZBTB16, F11, GSDMA, PDGFD, CWH43, CAPZB, DCP1B, RNF43, CWF19L1, CAMK4, C8orf34,
KLF5, CCDC169, ZNF366, GRM7, LOC728637, SLC9A1, DDX21, MYO15A, GTF2H1, QSOX1, ALDH4A1, TNFSF13B, VGLL4, HPSE, HCN1, FAM234A, BPTF, ADAMTS17, SDR9C7, PDIA5, CTNNA2, CIBAR2, CCDC28B, ANKRD22, ZNF664-FAM101A,
FER1L5, XDH, LOXL3, CYRIB, FRMD3, CXCR2, HK2, TCERG1L, HS3ST3A1, PLEKHG1, TRAIP, HIKESHI, NLRC5, FSTL5, MAP3K7CL, RSPH14, RIC1, DROSHA, FOS, KLRK1, ADH6, PREX2, CD163L1, TBC1D26, ERO1B,
CCDC117, CAMKV, PCSK2, ANTXRL, HCG27, FMNL3, ZNF473CR, RALGDS, AEBP1, FBXL2, IP6K1, MUC22, RHBDL3, LOC285423, SMTNL2, ATE1, TENM4, TSC22D2, SPATS2, BDNF-AS, AKAP13, E2F5, CAPN5, ALDH1A3, GK,
BMP5, SUGT1P3, DOCK4, NCF4, GUCY1A2, PRIM2, FADS1, GPR88, PRDM14, FNIP1, SIGIRR, SND1, PCDH7, ZFPM2, TTC6, SAMD9, IKZF2, CACNA1C, NEDD4L, VRK3, CRMP1, NUP205, ADGRF1, STAM, KCNIP1,
UBP1, NSMCE2, UTP25, PYGL, ISM1, FBXO21, BATF, MCF2L2, BRD2, KIRREL1, GRIP1, NLRP5, LOXHD1, WDFY3, STK31, MUC21, TDRD9, PRMT1, ZC3HAV1, ZNF81, GJA8, SPAG16, MTHFR, EDAR, LAMA4,
ZC3H13, PSD3, ATP10B, MST1R, UGT1A1, SYNJ2BP, PRPF18, SLC1A3, WDFY4, FMN1, COL4A2, PCBD2, HIRA, SERGEF, RADIL, MED20, RAPGEF1, SPINK8, ARC, WDR33, LSAMP, PEX5L, LGALS13, PLA2G3, FREM2,
CDH23, BTRC, RAP1GAP2, TAB2, MON1A, PC, ADD3, ANKRD12, ZNF532, CDC42BPG, QPRT, ARID1B, ATP2C1, CNTNAP4, PPM1H, CRX, HID1, COL11A2, KCNAB1, TLE4, SLC19A3, ZNF468, PRMT7, PPP1R10, MDC1,
GRID2, TTC7B, WDR25, HDAC4, CPT1A, SMAD1, FDPS, CLTCL1, LOC100506944, SLC60A1, PAAF1, IMPG2, NIPA1, RIMBP2, SMC6, PCM1, ROR1, MFHAS1, KCNIP4, CD9, SGMS1, FAM149A, RHOU, LOC100505498, ASH1L,
STK35, SYNDIG1, LILRA4, DZIP1, CPA6, MTDH, RUNX2, SIM1, SLCO5A1, SEMA3A, MGST2, BIN2, TDRD5, FBXO11, SCCPDH, COL23A1, TET2, MATN2, CHSY3, RSU1, PREX1, LIFR, NTN1, ZEB1, ACVR1,
FHAD1, SORCS2, POC1B, ACAD9, SEMA3F, CCDC42, SKIL, BMPR1A, ATRNL1, CPLX2, IL33, CCDC91, LOC100505938, TRPS1, COL27A1, SAMD9L, PODXL, HEPHL1, EMILIN2, UBE3C, HELZ2, CLSTN2, PVALEF, AVEN, CACNA1H,
ADCY10, DNAJC13, XYLT1, DNAAF9, CEP57L1, AADAC, RIT2, GIGYF1, PTGER3, SCML4, DNTTIP1, TPD52L1, RFX2, GRIA4, HHLA2, LOC100287329, HIF3A, CNMD, ZNF395, VAMP3, NEB, ZNF844, ITPR1, FER, NKX2-6,
PROX1-AS1, CCDC3, KIAA1549L, GET1, DLG2, MYOM2, GALNTL5, FBXO39, ZNF488, MACF1, ADAMTS5, HNF4G, ACSBG1, FXYD5, CHRM5, OR2L13, PPP2R1B, SESTD1, STAB1, CHN2, CHST3, FYCO1, COTL1, MAPRE3, FXR1,
ZNF697, HERC6, SLIT2, ATP9A, ABCC2, CAB39L, ILDR1, WFDC3, TLL1, CDHR3, GFOD1, KCTD16, SLCO3A1, OTOA, CAPN13, EML6, SYNE3, TBC1D9, CDSN, MTCL1, SPHKAP, EIF3K, MPP2, DPYSL5, TGFBR2,
DMRT1, DOCK1, KCNH8, PMEPA1, C1orf159, BTBD9, CNTN6, CDK8, STAT5B, CACNB2, CALD1, ZKSCAN2, PEPD, FNBP1L, LOC100287944, C2orf66, PGAP1, RIC8B, TPM4, AUTS2, CFAP144, BCL9, REV3L, GRXCR1, TMCC1,
LPAR1, CPVL, MGAT5B, UTRN, FCRL5, TTN, SAXO5, SEMA4B, MTR, PHACTR3, ZAN, TNFRSF11B, GCOM1, RAC2, UNC93B1, MTUS2, MTHFS, TBC1D1, APTX, TMEM213, EPHB1, SMU1, AGER, PLCXD2, PDE1A,
ATP13A4, LMAN1, ZPR1, SSBP3, RMND5B, ROS1, BORCS8, DMXL1, GLDC, IRF2, LY9
